# Thymus-plasma cell

Organism: Homo sapiens
Source: Harmonizome dataset Tabula Sapiens Gene-Cell Associations
Set type: cell type
Association: gene-cell type associations by differential expression of gene across cell types
Measurement: gene expression by RNA-seq

plasma cell from thymus associated with CL_0000786 (Tabula Sapiens)

Genes (100):
TXNDC5, ABCB9, PIM2, NOMO2, CD38, CHST2, RRM2, FKBP11, BMP8B, GLCCI1, MYBL2, TXNDC11, SHCBP1, PIF1, TSHR, CEP128, MZB1, PLK1, FOXM1, TOR3A, BUB1, SLAMF7, SDF2L1, MKI67, CCNA2,
DERL3, OXCT2, UBE2J1, MYDGF, RECQL4, NCAPH, PRDM1, TCF19, RNASEH2A, DEPDC1B, GMPPB, PDIA4, INCENP, POU2AF1, DERL1, ZNF215, SLC17A9, NUGGC, FEN1, BCL2L11, KIFC1, PKMYT1, LAMP5, CENPA, SKA1,
HSP90B1, TRIP13, NDC80, CDCA8, CDCA5, KIF15, MEI1, ISG20, ASF1B, PDXP, MCM5, PARPBP, CDCA3, CLPTM1L, RTEL1, TROAP, GET4, BFSP2, OIP5, IRF4, KIF11, BSCL2, SLC38A5, CDC45, CENPU,
CHTF18, QPCTL, MRPS24, DCPS, HJURP, CDKN3, GPRC5D, GTSE1, TIMELESS, NUF2, ARHGAP11A, VOPP1, SPAG4, TK1, STT3A, CENPE, NCAPG2, FANCA, RUMY2, CLSPN, PRDM15, PREB, POC1A, NCAPD2, KIF14
